microRNA set: VCAM1
Species: Homo sapiens
Database: miEAA, miRTarBase mature

microRNAs (83):
- hsa-miR-22-5p
- hsa-miR-3145-5p
- hsa-miR-548ae-3p
- hsa-miR-211-3p
- hsa-miR-15a-3p
- hsa-miR-181b-5p
- hsa-miR-4257
- hsa-miR-6893-5p
- hsa-miR-2116-5p
- hsa-miR-6086
- hsa-miR-1277-5p
- hsa-miR-200a-3p
- hsa-miR-3612
- hsa-miR-6754-5p
- hsa-miR-548aj-3p
- hsa-miR-4723-3p
- hsa-miR-5694
- hsa-miR-6888-5p
- hsa-miR-23a-3p
- hsa-miR-548am-3p
- hsa-miR-650
- hsa-miR-6884-5p
- hsa-miR-6499-3p
- hsa-miR-190a-3p
- hsa-miR-4722-5p
- hsa-miR-6769b-3p
- hsa-miR-96-3p
- hsa-miR-136-5p
- hsa-miR-126-3p
- hsa-miR-485-5p
- hsa-miR-665
- hsa-miR-181d-5p
- hsa-miR-548ah-3p
- hsa-miR-6074
- hsa-miR-302f
- hsa-miR-548j-3p
- hsa-miR-6807-5p
- hsa-miR-4270
- hsa-miR-377-5p
- hsa-miR-23c
- hsa-miR-7160-5p
- hsa-miR-6856-3p
- hsa-miR-455-3p
- hsa-miR-1910-3p
- hsa-miR-6844
- hsa-miR-4529-5p
- hsa-miR-6808-5p
- hsa-miR-4441
- hsa-miR-7110-3p
- hsa-miR-3929
- hsa-miR-2467-3p
- hsa-miR-940
- hsa-miR-6511a-5p
- hsa-miR-181c-5p
- hsa-miR-186-5p
- hsa-miR-4683
- hsa-miR-6845-3p
- hsa-miR-4252
- hsa-miR-219b-3p
- hsa-miR-1273h-3p
- hsa-miR-548aq-3p
- hsa-miR-6516-5p
- hsa-miR-4478
- hsa-miR-1827
- hsa-miR-548x-3p
- hsa-miR-155-5p
- hsa-miR-506-5p
- hsa-miR-130a-5p
- hsa-miR-3183
- hsa-miR-4649-3p
- hsa-miR-3127-5p
- hsa-miR-23b-3p
- hsa-miR-4768-3p
- hsa-miR-5011-5p
- hsa-miR-519d-5p
- hsa-miR-1247-3p
- hsa-miR-4262
- hsa-miR-3691-3p
- hsa-miR-181a-5p
- hsa-miR-5092
- hsa-miR-3678-3p
- hsa-miR-4433a-3p
- hsa-miR-4677-5p
